Curated Gene Ontology annotations of one organism
Evidence codes: ISS sequence or structural similarity

mitochondrial inner membrane (cellular component, GO:0005743)
- MT-CYB (Cytochrome b): located in, ISS

Organism: Geomys arenarius
